Organism: Mus musculus
Source: Enrichr library MGI Mammalian Phenotype Level 4 2024
Set type: genes associated with a phenotype
Resource: http://www.informatics.jax.org/

Genes (39):
Gadd45a Trex1 Ptpn6 Cdkn1a Unc93b1 Zap70 Fasl Ighm Trim21 Swap70 Apcs C9orf72 Id3 Pdcd1 Il6st Col17a1 Rubcn Sirt1 Cd86 Cyp19a1 Lat Mta2 Foxp3 Lat2 Bcl2l11
Dnase1 Was Rasgrp1 Ash1l Fas Fbn1 Lbr Tyrobp Aire Tlr7 Lyn Ikzf3 Cybb Apoe

Set: Increased Autoantibody Level MP:0003725
